Transcription factor: KLF5 (KLF transcription factor 5) (part 1 of 4)
Species: Homo sapiens
Database: TFLink, small- and large-scale evidence

Targets (13717):
A1BG, A2ML1, AAAS, AACS, AADAT, AAGAB, AAK1, AAMDC, AAMP, AANAT, AAR2, AARS1, AARS2, AARSD1, AASDH, AASDHPPT, AASS, AATF, ABAT, ABCA1, ABCA10, ABCA12, ABCA2, ABCA3, ABCA4,
ABCA5, ABCA7, ABCB1, ABCB10, ABCB8, ABCB9, ABCC1, ABCC10, ABCC11, ABCC3, ABCC4, ABCC5, ABCC8, ABCD1, ABCD3, ABCD4, ABCF1, ABCF2, ABCF3, ABCG1, ABCG2, ABHD1, ABHD10, ABHD11, ABHD12,
ABHD13, ABHD14A, ABHD14A-ACY1, ABHD14B, ABHD15, ABHD16A, ABHD17A, ABHD17B, ABHD17C, ABHD18, ABHD2, ABHD3, ABHD4, ABHD5, ABHD6, ABHD8, ABI1, ABI2, ABI3BP, ABITRAM, ABL1, ABL2, ABLIM1, ABLIM2, ABLIM3,
ABR, ABRACL, ABRAXAS1, ABRAXAS2, ABT1, ABTB1, ABTB2, ABTB3, ACAA1, ACAA2, ACACA, ACACB, ACAD10, ACAD11, ACAD8, ACAD9, ACADL, ACADM, ACADS, ACADSB, ACADVL, ACAP1, ACAP2, ACAP3, ACAT1,
ACAT2, ACBD3, ACBD4, ACBD5, ACBD6, ACBD7, ACCS, ACD, ACE, ACER2, ACER3, ACHE, ACIN1, ACKR2, ACKR3, ACLY, ACMSD, ACO1, ACO2, ACOT1, ACOT11, ACOT13, ACOT2, ACOT4, ACOT7,
ACOT8, ACOT9, ACOX1, ACOX2, ACOX3, ACOXL, ACP1, ACP2, ACP5, ACP6, ACP7, ACRBP, ACSBG2, ACSF2, ACSF3, ACSL1, ACSL3, ACSL5, ACSL6, ACSM1, ACSM3, ACSS1, ACSS2, ACSS3, ACTA2,
ACTB, ACTBL2, ACTG1, ACTL10, ACTL6A, ACTL6B, ACTMAP, ACTN1, ACTN2, ACTN3, ACTN4, ACTR10, ACTR1A, ACTR1B, ACTR2, ACTR3, ACTR3B, ACTR3C, ACTR5, ACTR6, ACTR8, ACTRT3, ACVR1, ACVR1B, ACVR1C,
ACVR2A, ACVR2B, ACVRL1, ACY1, ACY3, ACYP1, ACYP2, ADA, ADAM10, ADAM11, ADAM12, ADAM15, ADAM17, ADAM19, ADAM22, ADAM23, ADAM8, ADAM9, ADAMTS1, ADAMTS10, ADAMTS14, ADAMTS15, ADAMTS17, ADAMTS19, ADAMTS20,
ADAMTS3, ADAMTS6, ADAMTSL1, ADAMTSL2, ADAMTSL3, ADAMTSL4, ADAMTSL5, ADAP1, ADAP2, ADAR, ADARB1, ADARB2, ADAT1, ADAT2, ADAT3, ADCK1, ADCK2, ADCK5, ADCY1, ADCY3, ADCY4, ADCY6, ADCY7, ADCY9, ADD1,
ADD2, ADD3, ADGRA1, ADGRA2, ADGRB1, ADGRB2, ADGRD1, ADGRE2, ADGRE3, ADGRE5, ADGRF1, ADGRF2P, ADGRF3, ADGRF5, ADGRG1, ADGRG5, ADGRG6, ADGRG7, ADGRL1, ADGRL2, ADGRV1, ADH1C, ADH5, ADH7, ADHFE1,
ADI1, ADIPOR1, ADIPOR2, ADIRF, ADISSP, ADK, ADM, ADM2, ADNP, ADNP2, ADO, ADORA1, ADORA2A, ADPGK, ADPRH, ADPRHL1, ADPRM, ADPRS, ADRA1B, ADRA2A, ADRA2B, ADRA2C, ADRB1, ADRM1, ADSL,
ADSS1, ADSS2, AEBP2, AEN, AFAP1, AFAP1L1, AFAP1L2, AFDN, AFF1, AFF4, AFG1L, AFG2A, AFG2B, AFG3L2, AFMID, AFTPH, AGA, AGAP1, AGAP3, AGBL2, AGBL3, AGBL5, AGFG1, AGFG2, AGGF1,
AGK, AGL, AGMAT, AGO1, AGO2, AGO3, AGPAT1, AGPAT2, AGPAT3, AGPAT4, AGPAT5, AGPS, AGR2, AGR3, AGRN, AGT, AGTPBP1, AGTR1, AGTRAP, AGXT, AHCTF1, AHCY, AHCYL1, AHCYL2, AHDC1,
AHI1, AHNAK, AHNAK2, AHR, AHRR, AHSA1, AHSA2P, AICDA, AIDA, AIF1L, AIFM1, AIFM2, AIFM3, AIG1, AIM2, AIMP1, AIMP2, AIP, AIRIM, AJAP1, AJM1, AJUBA, AK1, AK2, AK3,
AK4, AK5, AK6, AK7, AK8, AK9, AKAP1, AKAP10, AKAP11, AKAP12, AKAP13, AKAP17A, AKAP19, AKAP3, AKAP6, AKAP7, AKAP8, AKAP8L, AKAP9, AKIP1, AKIRIN1, AKIRIN2, AKNA, AKR1A1, AKR1B1,
AKR1B15, AKR1C4, AKR1D1, AKR7A2, AKR7L, AKT1, AKT1S1, AKT2, AKT3, AKTIP, ALAD, ALAS1, ALCAM, ALDH16A1, ALDH18A1, ALDH1A2, ALDH1A3, ALDH1B1, ALDH1L1, ALDH1L2, ALDH2, ALDH3A1, ALDH3A2, ALDH3B1, ALDH3B2,
ALDH4A1, ALDH6A1, ALDH7A1, ALDH8A1, ALDH9A1, ALDOA, ALDOC, ALG1, ALG10, ALG10B, ALG11, ALG12, ALG13, ALG14, ALG1L1P, ALG2, ALG3, ALG5, ALG6, ALG8, ALG9, ALKAL1, ALKAL2, ALKBH1, ALKBH2,
ALKBH3, ALKBH4, ALKBH5, ALKBH6, ALKBH7, ALKBH8, ALMS1, ALOX12, ALOX12B, ALOX15, ALOX5, ALOXE3, ALPG, ALPI, ALPK1, ALPL, ALPP, ALS2, ALS2CL, ALYREF, AMACR, AMBRA1, AMD1, AMDHD1, AMDHD2,
AMER1, AMER3, AMFR, AMH, AMIGO2, AMIGO3, AMMECR1, AMMECR1L, AMN, AMN1, AMOT, AMOTL1, AMOTL2, AMPD2, AMPD3, AMPH, AMT, AMZ2, ANAPC1, ANAPC10, ANAPC11, ANAPC13, ANAPC15, ANAPC16, ANAPC2,
ANAPC4, ANAPC5, ANAPC7, ANG, ANGEL1, ANGEL2, ANGPTL1, ANGPTL2, ANGPTL4, ANGPTL6, ANK1, ANK2, ANK3, ANKAR, ANKDD1A, ANKDD1B, ANKEF1, ANKFN1, ANKFY1, ANKH, ANKHD1, ANKHD1-EIF4EBP3, ANKIB1, ANKLE1, ANKLE2,
ANKMY1, ANKMY2, ANKRA2, ANKRD1, ANKRD10, ANKRD11, ANKRD12, ANKRD13A, ANKRD13B, ANKRD13C, ANKRD13C-DT, ANKRD13D, ANKRD16, ANKRD17, ANKRD18A, ANKRD18B, ANKRD2, ANKRD20A4P, ANKRD22, ANKRD23, ANKRD24, ANKRD27, ANKRD28, ANKRD29, ANKRD31,
ANKRD33B, ANKRD34A, ANKRD35, ANKRD36, ANKRD36B, ANKRD37, ANKRD39, ANKRD40, ANKRD40CL, ANKRD42, ANKRD44, ANKRD46, ANKRD49, ANKRD50, ANKRD52, ANKRD53, ANKRD54, ANKRD6, ANKRD63, ANKRD65, ANKRD7, ANKRD9, ANKS1A, ANKS1B, ANKS3,
ANKS6, ANKUB1, ANKZF1, ANLN, ANO1, ANO10, ANO2, ANO5, ANO6, ANO7, ANO8, ANO9, ANP32A, ANP32B, ANP32E, ANTKMT, ANTXR1, ANTXR2, ANTXRL, ANXA1, ANXA10, ANXA11, ANXA13, ANXA2, ANXA2R,
ANXA3, ANXA4, ANXA5, ANXA6, ANXA7, ANXA8, ANXA8L1, ANXA9, AOAH, AOC2, AOPEP, AOX1, AP1AR, AP1B1, AP1G1, AP1G2, AP1M1, AP1M2, AP1S1, AP1S2, AP1S3, AP2A1, AP2A2, AP2B1, AP2M1,
AP2S1, AP3B1, AP3B2, AP3D1, AP3M1, AP3M2, AP3S1, AP3S2, AP4B1, AP4E1, AP4M1, AP4S1, AP5B1, AP5M1, AP5S1, AP5Z1, APAF1, APBA1, APBA3, APBB1, APBB1IP, APBB2, APBB3, APC, APC2,
APCDD1, APCDD1L, APEH, APEX1, APEX2, APH1A, APH1B, API5, APIP, APLF, APLP1, APLP2, APMAP, APOA2, APOBEC3A, APOBEC3B, APOBEC3C, APOBEC3D, APOBEC3F, APOBEC3G, APOBEC3H, APOD, APOE, APOL1, APOL2,
APOL3, APOLD1, APOM, APOO, APOOL, APP, APPBP2, APPL1, APPL2, APRT, APTX, AQP1, AQP11, AQP3, AQP4, AQP5, AQP6, AQP7, AQR, ARAF, ARAP1, ARAP2, ARAP3, ARB2A, ARC,
ARCN1, AREG, AREL1, ARF1, ARF3, ARF4, ARF5, ARF6, ARFGAP1, ARFGAP2, ARFGAP3, ARFGEF1, ARFGEF2, ARFGEF3, ARFIP1, ARFIP2, ARFRP1, ARG2, ARGLU1, ARHGAP1, ARHGAP10, ARHGAP11A, ARHGAP11B, ARHGAP12, ARHGAP15,
ARHGAP17, ARHGAP18, ARHGAP19, ARHGAP21, ARHGAP22, ARHGAP23, ARHGAP24, ARHGAP25, ARHGAP26, ARHGAP27, ARHGAP28, ARHGAP29, ARHGAP31, ARHGAP32, ARHGAP33, ARHGAP36, ARHGAP4, ARHGAP40, ARHGAP42, ARHGAP44, ARHGAP45, ARHGAP5, ARHGAP6, ARHGAP8, ARHGAP9,
ARHGDIA, ARHGDIB, ARHGDIG, ARHGEF1, ARHGEF10, ARHGEF11, ARHGEF12, ARHGEF16, ARHGEF17, ARHGEF18, ARHGEF19, ARHGEF2, ARHGEF25, ARHGEF26, ARHGEF28, ARHGEF3, ARHGEF37, ARHGEF38, ARHGEF39, ARHGEF4, ARHGEF6, ARHGEF7, ARHGEF9, ARID1A, ARID1B,
ARID2, ARID3A, ARID3B, ARID4A, ARID4B, ARID5A, ARID5B, ARIH1, ARIH2, ARIH2OS, ARK2N, ARL1, ARL10, ARL13B, ARL14, ARL14EP, ARL14EPL, ARL15, ARL16, ARL2, ARL2-SNX15, ARL2BP, ARL3, ARL4A, ARL4C,
ARL4D, ARL5A, ARL5B, ARL6, ARL6IP1, ARL6IP4, ARL6IP5, ARL6IP6, ARL8A, ARL8B, ARLN, ARMC1, ARMC10, ARMC12, ARMC2, ARMC5, ARMC6, ARMC7, ARMC8, ARMC9, ARMCX3, ARMCX4, ARMCX5, ARMH1, ARMH3,
ARMH4, ARNT, ARNT2, ARPC1A, ARPC1B, ARPC2, ARPC3, ARPC4, ARPC4-TTLL3, ARPC5, ARPC5L, ARPIN, ARPIN-AP3S2, ARPP19, ARRB1, ARRB2, ARRDC1, ARRDC2, ARRDC3, ARRDC4, ARSA, ARSD, ARSG, ARSJ, ARSK,
ARSL, ART1, ART5, ARTN, ARV1, ARVCF, ASAH1, ASAH2B, ASAP1, ASAP2, ASAP3, ASB1, ASB13, ASB2, ASB3, ASB5, ASB6, ASB7, ASB8, ASCC1, ASCC2, ASCC3, ASCL2, ASCL5, ASDURF,
ASF1A, ASF1B, ASGR1, ASH1L, ASH2L, ASIC1, ASL, ASMTL, ASNS, ASNSD1, ASPG, ASPH, ASPHD1, ASPHD2, ASPM, ASPNAT, ASPSCR1, ASRGL1, ASS1, ASTE1, ASTL, ASTN2, ASXL1, ASXL2, ASXL3,
ATAD1, ATAD2, ATAD2B, ATAD3A, ATAD3B, ATAD3C, ATAD5, ATAT1, ATE1, ATF1, ATF2, ATF3, ATF4, ATF5, ATF6, ATF6B, ATF7, ATF7-NPFF, ATF7IP, ATF7IP2, ATG10, ATG101, ATG12, ATG13, ATG14,
ATG16L1, ATG16L2, ATG2A, ATG2B, ATG3, ATG4A, ATG4B, ATG4C, ATG4D, ATG5, ATG7, ATG9A, ATG9B, ATIC, ATL1, ATL2, ATL3, ATM, ATMIN, ATN1, ATOH1, ATOSA, ATOSB, ATOX1, ATP10B,
ATP10D, ATP11A, ATP11B, ATP11C, ATP13A1, ATP13A2, ATP13A3, ATP13A4, ATP1A1, ATP1A3, ATP1B1, ATP1B3, ATP23, ATP2A1, ATP2A2, ATP2A3, ATP2B1, ATP2B4, ATP2C1, ATP2C2, ATP4A, ATP5F1A, ATP5F1B, ATP5F1C, ATP5F1D,
ATP5F1E, ATP5F1EP2, ATP5IF1, ATP5MC1, ATP5MC2, ATP5MC3, ATP5ME, ATP5MF, ATP5MF-PTCD1, ATP5MG, ATP5MJ, ATP5MK, ATP5PB, ATP5PD, ATP5PF, ATP5PO, ATP6AP1, ATP6AP1L, ATP6AP2, ATP6V0A1, ATP6V0A2, ATP6V0B, ATP6V0C, ATP6V0D1, ATP6V0E1,
ATP6V0E2, ATP6V1A, ATP6V1B1, ATP6V1B2, ATP6V1C1, ATP6V1D, ATP6V1E1, ATP6V1E2, ATP6V1G1, ATP6V1G2, ATP6V1G2-DDX39B, ATP6V1H, ATP7A, ATP7B, ATP8A1, ATP8A2, ATP8B1, ATP8B2, ATP8B3, ATP9B, ATPAF1, ATPAF2, ATPSCKMT, ATR, ATRAID,
ATRIP, ATRN, ATRNL1, ATRX, ATXN1, ATXN10, ATXN1L, ATXN2, ATXN2L, ATXN3, ATXN7, ATXN7L1, ATXN7L2, ATXN7L3, ATXN7L3B, AUH, AUNIP, AUP1, AURKA, AURKAIP1, AURKB, AUTS2, AVL9, AVPI1, AVPR1B,
AXDND1, AXIN1, AXIN2, AXL, AZI2, AZIN1, AZIN2, B2M, B3GALNT1, B3GALNT2, B3GALT4, B3GALT5, B3GALT6, B3GAT3, B3GLCT, B3GNT2, B3GNT3, B3GNT4, B3GNT5, B3GNT7, B3GNT8, B3GNT9, B4GALNT1, B4GALNT2, B4GALNT3,
B4GALT1, B4GALT2, B4GALT3, B4GALT4, B4GALT5, B4GALT6, B4GALT7, B4GAT1, B9D1, B9D2, BAALC, BABAM1, BABAM2, BACE1, BACH1, BACH2, BAD, BAG1, BAG2, BAG3, BAG4, BAG5, BAG6, BAHCC1, BAHD1,
BAIAP2, BAIAP2L1, BAIAP2L2, BAIAP3, BAK1, BAMBI, BANF1, BANK1, BANP, BAP1, BAP18, BARD1, BARHL2, BARX1, BARX2, BASP1, BATF, BATF2, BATF3, BAX, BAZ1A, BAZ1B, BAZ2A, BAZ2B, BBC3,
BBIP1, BBLN, BBOF1, BBOX1, BBS1, BBS10, BBS12, BBS2, BBS4, BBS5, BBS7, BBS9, BBX, BCAM, BCAN, BCAP29, BCAP31, BCAR1, BCAR3, BCAS1, BCAS2, BCAS3, BCAS4, BCAT1, BCAT2,
BCCIP, BCDIN3D, BCKDHA, BCKDHB, BCKDK, BCL10, BCL11A, BCL11B, BCL2, BCL2L1, BCL2L11, BCL2L12, BCL2L13, BCL2L14, BCL2L15, BCL2L2, BCL3, BCL6, BCL6B, BCL7A, BCL7B, BCL7C, BCL9, BCL9L, BCLAF1,
BCO2, BCOR, BCORL1, BCR, BCS1L, BDH1, BDH2, BDKRB1, BDKRB2, BDP1, BECN1, BEGAIN, BEND3, BEND6, BEST1, BEST2, BET1, BET1L, BEX3, BEX4, BFAR, BFSP1, BHLHA9, BHLHE22, BHLHE40,
BHLHE41, BICC1, BICD1, BICD2, BICDL1, BICDL2, BICRA, BICRAL, BIK, BIN1, BIN2, BIN3, BIRC2, BIRC3, BIRC5, BIRC6, BIVM, BIVM-ERCC5, BKGD, BLACE, BLCAP, BLM, BLMH, BLNK, BLOC1S1,
BLOC1S2, BLOC1S3, BLOC1S4, BLOC1S5, BLOC1S5-TXNDC5, BLOC1S6, BLTP1, BLTP2, BLTP3A, BLTP3B, BLVRA, BLVRB, BLZF1, BMAL1, BMAL2, BMERB1, BMF, BMI1, BMP1, BMP2, BMP2K, BMP4, BMP6, BMP7, BMP8A,
BMP8B, BMPER, BMPR1A, BMPR1B, BMPR2, BMS1, BMX, BNC1, BNIP1, BNIP2, BNIP3, BNIP3L, BNIPL, BOC, BOD1, BOD1L1, BOK, BOLA1, BOLA3, BOP1, BORA, BORCS5, BORCS7, BORCS7-ASMT, BORCS8,
BPGM, BPHL, BPIFB1, BPNT1, BPNT2, BPTF, BRAF, BRAP, BRAT1, BRCA1, BRCA2, BRCC3, BRD1, BRD10, BRD2, BRD3, BRD3OS, BRD4, BRD7, BRD8, BRD9, BRF1, BRF2, BRI3, BRI3BP,
BRINP2, BRINP3, BRIP1, BRIX1, BRK1, BRME1, BRMS1, BRMS1L, BROX, BRPF1, BRPF3, BRSK1, BRSK2, BRWD1, BRWD3, BSCL2, BSDC1, BSG, BSPRY, BST2, BSX, BTAF1, BTBD1, BTBD10, BTBD16,
BTBD18, BTBD19, BTBD2, BTBD3, BTBD6, BTBD7, BTBD8, BTBD9, BTC, BTD, BTF3, BTF3L4, BTG1, BTG2, BTG3, BTK, BTN2A1, BTN2A2, BTN3A1, BTNL8, BTNL9, BTRC, BUB1, BUB1B, BUB3,
BUD13, BUD23, BUD31, BYSL, BZW1, BZW2, C10orf143, C10orf53, C10orf67, C10orf71, C10orf90, C11orf24, C11orf52, C11orf65, C11orf68, C11orf71, C11orf86, C11orf91, C11orf98, C12orf42, C12orf43, C12orf56, C12orf57, C12orf60, C12orf76,
C14orf119, C14orf132, C14orf39, C14orf93, C15orf40, C15orf61, C15orf62, C16orf46, C16orf54, C16orf86, C16orf95, C17orf100, C17orf113, C17orf58, C17orf67, C17orf75, C18orf21, C18orf32, C18orf54, C19orf12, C19orf25, C19orf33, C19orf38, C19orf44, C19orf47,
C19orf48P, C19orf53, C19orf73, C19orf81, C1D, C1GALT1, C1GALT1C1, C1orf116, C1orf122, C1orf159, C1orf167, C1orf174, C1orf185, C1orf198, C1orf21, C1orf210, C1orf216, C1orf226, C1orf232, C1orf35, C1orf50, C1orf52, C1orf53, C1orf56, C1orf74,
C1orf87, C1QBP, C1QC, C1QL1, C1QL4, C1QTNF1, C1QTNF6, C1RL, C1S, C2, C20orf141, C20orf144, C20orf204, C20orf96, C21orf58, C21orf91, C22orf23, C22orf39, C22orf46P, C2CD2, C2CD2L, C2CD3, C2CD4A, C2CD4C, C2CD5,
C2orf15, C2orf42, C2orf68, C2orf69, C2orf72, C2orf76, C2orf81, C2orf92, C3, C3orf38, C3orf52, C3orf70, C3orf86P, C4BPB, C4orf33, C4orf36, C4orf46, C5AR1, C5orf15, C5orf22, C5orf24, C5orf34, C5orf52, C5orf63, C6orf118,
C6orf120, C6orf132, C6orf136, C6orf141, C6orf15, C6orf47, C6orf52, C6orf62, C6orf89, C7orf25, C7orf57, C8G, C8orf33, C8orf34, C8orf44, C8orf58, C8orf76, C8orf82, C8orf88, C9, C9orf152, C9orf40, C9orf43, C9orf72, C9orf78,
C9orf85, CA11, CA12, CA13, CA14, CA2, CA5B, CA8, CA9, CAAP1, CAB39, CAB39L, CABCOCO1, CABIN1, CABLES1, CABLES2, CABP1, CABP4, CABYR, CACFD1, CACHD1, CACNA1A, CACNA1C, CACNA1D, CACNA1G,
CACNA1H, CACNA1S, CACNA2D1, CACNA2D3, CACNA2D4, CACNB1, CACNB2, CACNB3, CACNG2, CACNG4, CACNG6, CACNG7, CACNG8, CACTIN, CACUL1, CACYBP, CAD, CADM1, CADM4, CADPS, CADPS2, CAGE1, CALB1, CALB2, CALCOCO1,
CALCOCO2, CALD1, CALHM2, CALHM3, CALHM5, CALM1, CALM2, CALM3, CALML4, CALR, CALR3, CALU, CALY, CAMK1, CAMK1D, CAMK2B, CAMK2D, CAMK2G, CAMK2N1, CAMK2N2, CAMK4, CAMKK1, CAMKK2, CAMKMT, CAMLG,
CAMP, CAMSAP1, CAMSAP2, CAMSAP3, CAMTA1, CAMTA2, CAND1, CAND2, CANT1, CANX, CAP1, CAP2, CAPG, CAPN1, CAPN10, CAPN12, CAPN13, CAPN14, CAPN15, CAPN2, CAPN5, CAPN7, CAPN8, CAPN9, CAPNS1,
CAPNS2, CAPRIN1, CAPRIN2, CAPS, CAPS2, CAPZA1, CAPZA2, CAPZB, CARD10, CARD14, CARD16, CARD19, CARD8, CARF, CARHSP1, CARINH, CARM1, CARMIL1, CARMIL2, CARMIL3, CARNMT1, CARNS1, CARS1, CARS2, CASC3,
CASD1, CASK, CASKIN2, CASP10, CASP2, CASP3, CASP4, CASP6, CASP7, CASP8, CASP9, CAST, CASTOR1, CASTOR2, CASTOR3P, CASZ1, CAT, CATSPER1, CATSPERD, CATSPERE, CATSPERG, CATSPERQ, CATSPERZ, CAV1, CAV2,
CAVIN1, CAVIN2, CAVIN3, CBARP, CBFA2T2, CBFA2T3, CBFB, CBL, CBLB, CBLC, CBLL1, CBLN1, CBLN3, CBR1, CBR4, CBX1, CBX2, CBX3, CBX4, CBX5, CBX6, CBX7, CBX8, CBY1, CC2D1A,
CC2D1B, CC2D2A, CC2D2B, CCAR1, CCAR2, CCBE1, CCDC102A, CCDC102B, CCDC106, CCDC107, CCDC110, CCDC112, CCDC117, CCDC12, CCDC120, CCDC121, CCDC122, CCDC124, CCDC125, CCDC126, CCDC127, CCDC13, CCDC134, CCDC137, CCDC138,
CCDC14, CCDC142, CCDC146, CCDC148, CCDC15, CCDC150, CCDC157, CCDC159, CCDC163, CCDC167, CCDC169, CCDC171, CCDC174, CCDC175, CCDC177, CCDC178, CCDC18, CCDC183, CCDC186, CCDC187, CCDC190, CCDC191, CCDC192, CCDC22, CCDC24,
CCDC25, CCDC28A, CCDC28A-AS1, CCDC28B, CCDC3, CCDC30, CCDC32, CCDC33, CCDC38, CCDC39, CCDC40, CCDC42, CCDC43, CCDC47, CCDC50, CCDC51, CCDC57, CCDC59, CCDC6, CCDC61, CCDC62, CCDC66, CCDC68, CCDC7, CCDC71,
CCDC71L, CCDC74A, CCDC77, CCDC78, CCDC8, CCDC80, CCDC82, CCDC83, CCDC85A, CCDC85B, CCDC85C, CCDC86, CCDC87, CCDC88A, CCDC88B, CCDC88C, CCDC89, CCDC9, CCDC90B, CCDC91, CCDC92, CCDC93, CCDC97, CCDC9B, CCHCR1,
CCK, CCL20, CCL24, CCL26, CCL27, CCL28, CCL4, CCM2, CCM2L, CCN1, CCN2, CCN3, CCN5, CCNA1, CCNA2, CCNB1, CCNB1IP1, CCNB2, CCNB3, CCNC, CCND1, CCND2, CCND3, CCNDBP1, CCNE1,
CCNE2, CCNF, CCNG1, CCNG2, CCNH, CCNI, CCNI2, CCNJ, CCNJL, CCNK, CCNL1, CCNL2, CCNO, CCNP, CCNQ, CCNT1, CCNT2, CCNY, CCNYL1, CCP110, CCPG1, CCR1, CCR10, CCR3, CCR7,
CCRL2, CCS, CCSAP, CCSER1, CCSER2, CCT2, CCT3, CCT4, CCT5, CCT6A, CCT6B, CCT7, CCT8, CCZ1, CCZ1B, CD109, CD151, CD164, CD164L2, CD19, CD200, CD22, CD24, CD27, CD274,
CD276, CD28, CD2AP, CD2BP2, CD300LG, CD320, CD36, CD37, CD40, CD44, CD46, CD47, CD5, CD55, CD58, CD59, CD63, CD68, CD69, CD72, CD74, CD79A, CD79B, CD80, CD81,
CD82, CD83, CD8A, CD9, CD99, CD99L2, CDA, CDADC1, CDAN1, CDC123, CDC14A, CDC14B, CDC16, CDC20, CDC20B, CDC23, CDC25A, CDC25B, CDC25C, CDC26, CDC27, CDC34, CDC37, CDC37L1, CDC40,
CDC42, CDC42BPA, CDC42BPB, CDC42BPG, CDC42EP1, CDC42EP2, CDC42EP3, CDC42EP4, CDC42EP5, CDC42SE1, CDC42SE2, CDC45, CDC50A, CDC50B, CDC5L, CDC6, CDC7, CDC73, CDCA2, CDCA3, CDCA4, CDCA5, CDCA7, CDCA7L, CDCA8,
CDCP1, CDH1, CDH11, CDH15, CDH17, CDH2, CDH24, CDH26, CDH3, CDH5, CDHR1, CDHR2, CDHR3, CDHR5, CDIN1, CDIP1, CDIPT, CDK1, CDK10, CDK11A, CDK11B, CDK12, CDK13, CDK14, CDK15,
CDK16, CDK17, CDK18, CDK19, CDK2, CDK20, CDK2AP1, CDK2AP2, CDK4, CDK5, CDK5R1, CDK5R2, CDK5RAP1, CDK5RAP2, CDK5RAP3, CDK6, CDK7, CDK8, CDK9, CDKL1, CDKL2, CDKL3, CDKL4, CDKL5, CDKN1A,
CDKN1B, CDKN1C, CDKN2A, CDKN2AIP, CDKN2B, CDKN2C, CDKN2D, CDKN3, CDNF, CDON, CDPF1, CDR2, CDR2L, CDS1, CDS2, CDT1, CDV3, CDX1, CDX2, CDYL, CEACAM1, CEACAM16, CEACAM18, CEACAM19, CEACAM5,
CEACAM6, CEACAM7, CEBPA, CEBPB, CEBPE, CEBPG, CEBPZ, CEBPZOS, CECR2, CELF1, CELF2, CELF3, CELF4, CELF6, CELSR1, CELSR2, CELSR3, CEMIP, CEMIP2, CEMP1, CENATAC, CEND1, CENPA, CENPB, CENPBD1P,
CENPC, CENPE, CENPF, CENPH, CENPI, CENPK, CENPL, CENPM, CENPN, CENPO, CENPP, CENPQ, CENPS, CENPS-CORT, CENPT, CENPU, CENPV, CENPW, CENPX, CEP104, CEP112, CEP120, CEP126, CEP128, CEP131,
CEP135, CEP15, CEP152, CEP162, CEP164, CEP170, CEP170B, CEP19, CEP192, CEP20, CEP250, CEP290, CEP295, CEP350, CEP41, CEP43, CEP44, CEP55, CEP57, CEP57L1, CEP63, CEP68, CEP70, CEP72, CEP76,
CEP78, CEP83, CEP85, CEP85L, CEP89, CEP95, CEPT1, CERCAM, CERK, CERKL, CERS2, CERS5, CERS6, CERT1, CES2, CES4A, CES5A, CETN2, CETN3, CFAP107, CFAP119, CFAP144, CFAP184, CFAP20, CFAP206,
CFAP20DC, CFAP210, CFAP221, CFAP251, CFAP263, CFAP276, CFAP298, CFAP298-TCP10L, CFAP300, CFAP36, CFAP410, CFAP418, CFAP43, CFAP45, CFAP46, CFAP52, CFAP53, CFAP54, CFAP57, CFAP58, CFAP61, CFAP68, CFAP69, CFAP70, CFAP73,
CFAP74, CFAP77, CFAP90, CFAP91, CFAP92, CFAP95, CFAP96, CFAP97, CFAP97D1, CFAP99, CFB, CFD, CFDP1, CFI, CFL1, CFL2, CFLAR, CGAS, CGB7, CGGBP1, CGN, CGNL1, CGRRF1, CH25H, CHAC1,
CHAC2, CHADL, CHAF1A, CHAF1B, CHAMP1, CHAT, CHCHD1, CHCHD10, CHCHD2, CHCHD3, CHCHD4, CHCHD5, CHCHD6, CHCHD7, CHCT1, CHD1, CHD1L, CHD2, CHD3, CHD4, CHD5, CHD6, CHD7, CHD8, CHD9,
CHDH, CHEK1, CHEK2, CHERP, CHFR, CHGA, CHI3L2, CHIC2, CHID1, CHIT1, CHKA, CHKB, CHKB-CPT1B, CHLSN, CHM, CHML, CHMP1A, CHMP1B, CHMP2A, CHMP3, CHMP4A, CHMP4B, CHMP4C, CHMP5, CHMP6,
CHMP7, CHN1, CHN2, CHORDC1, CHP1, CHP2, CHPF, CHPF2, CHPT1, CHRAC1, CHRD, CHRM1, CHRM3, CHRM4, CHRNA3, CHRNA4, CHRNA5, CHRNA7, CHRNB1, CHRNB2, CHRNB4, CHRNE, CHRNG, CHST10, CHST11,
CHST12, CHST13, CHST15, CHST7, CHST8, CHSY1, CHSY3, CHTF18, CHTF8, CHTOP, CHUK, CHURC1, CHURC1-FNTB, CIAO1, CIAO2A, CIAO2B, CIAO3, CIAPIN1, CIART, CIB1, CIB2, CIB4, CIBAR1, CIC, CIDEB,
CIDEC, CIITA, CILK1, CILP2, CIMAP1B, CIMAP3, CIMIP1, CIMIP2C, CIMIP5, CIMIP6, CINP, CIP2A, CIPC, CIRBP, CIROZ, CIRSR, CISD1, CISD2, CISD3, CISH, CIT, CITED1, CITED2, CITED4, CIZ1,
CKAP2, CKAP2L, CKAP4, CKAP5, CKB, CKLF, CKLF-CMTM1, CKMT2, CKS1B, CKS2, CLASP1, CLASP2, CLASRP, CLBA1, CLCA1, CLCC1, CLCF1, CLCN2, CLCN3, CLCN4, CLCN5, CLCN6, CLCN7, CLCNKA, CLCNKB,
CLDN1, CLDN11, CLDN12, CLDN16, CLDN2, CLDN23, CLDN3, CLDN4, CLDN6, CLDN7, CLDN8, CLDN9, CLDND1, CLDND2, CLEC14A, CLEC16A, CLEC2A, CLEC2D, CLGN, CLHC1, CLIC1, CLIC3, CLIC4, CLINT1, CLIP1,
CLIP2, CLIP4, CLK1, CLK2, CLK3, CLK4, CLMB, CLMN, CLN3, CLN5, CLN6, CLN8, CLNK, CLNS1A, CLOCK, CLP1, CLPB, CLPP, CLPSL2, CLPTM1, CLPTM1L, CLPX, CLRN3, CLSPN, CLSTN1,
CLSTN3, CLTA, CLTB, CLTC, CLTCL1, CLU, CLUH, CLUL1, CLVS2, CLYBL, CMAS, CMBL, CMC1, CMC2, CMC4, CMIP, CMKLR2, CMPK1, CMPK2, CMSS1, CMTM3, CMTM4, CMTM7, CMTM8, CMTR1,
CMTR2, CNBD2, CNBP, CNDP2, CNEP1R1, CNGA1, CNGA4, CNGB1, CNIH1, CNIH2, CNIH3, CNIH4, CNKSR1, CNKSR3, CNN1, CNN2, CNN3, CNNM2, CNNM3, CNNM4, CNOT1, CNOT10, CNOT11, CNOT12, CNOT2,
CNOT3, CNOT4, CNOT6, CNOT6L, CNOT7, CNOT8, CNOT9, CNP, CNPPD1, CNPY1, CNPY2, CNPY3, CNPY4, CNR1, CNRIP1, CNST, CNTD1, CNTLN, CNTN1, CNTN2, CNTNAP1, CNTNAP2, CNTRL, CNTROB, COA1,
COA3, COA4, COA5, COA6, COA7, COA8, COASY, COBL, COBLL1, COCH, COG1, COG2, COG3, COG4, COG5, COG6, COG7, COG8, COIL, COL12A1, COL13A1, COL15A1, COL16A1, COL17A1, COL18A1,
COL19A1, COL1A1, COL21A1, COL22A1, COL24A1, COL25A1, COL27A1, COL2A1, COL4A2, COL4A3, COL4A4, COL4A5, COL4A6, COL5A1, COL5A3, COL6A1, COL6A2, COL6A5, COL7A1, COL8A1, COL9A2, COL9A3, COLEC11, COLGALT1, COMMD1,
COMMD10, COMMD2, COMMD3, COMMD3-BMI1, COMMD4, COMMD5, COMMD6, COMMD7, COMMD8, COMMD9, COMT, COMTD1, COP1, COPA, COPB1, COPB2, COPE, COPG1, COPG2, COPRS, COPS2, COPS3, COPS4, COPS5, COPS6,
COPS7A, COPS7B, COPS8, COPS9, COPZ1, COPZ2, COQ10A, COQ10B, COQ2, COQ3, COQ4, COQ5, COQ6, COQ7, COQ8A, COQ8B, COQ9, CORO1A, CORO1B, CORO1C, CORO2A, CORO6, CORO7, CORO7-PAM16, COTL1,
COX10, COX11, COX14, COX15, COX16, COX17, COX18, COX19, COX20, COX4I1, COX5A, COX5B, COX6A1, COX6B1, COX6B2, COX6C, COX7A2, COX7A2L, COX7B, COX7C, COX8A, COXFA4, COXFA4L2, COXFA4L3, CP,
CPA3, CPA4, CPA6, CPAMD8, CPAP, CPD, CPE, CPEB1, CPEB2, CPEB3, CPEB4, CPED1, CPLANE1, CPLANE2, CPLX2, CPM, CPNE1, CPNE2, CPNE3, CPNE5, CPNE7, CPNE8, CPO, CPOX, CPPED1,
CPQ, CPS1, CPSF1, CPSF2, CPSF3, CPSF4, CPSF4L, CPSF6, CPSF7, CPT1A, CPT1C, CPT2, CPTP, CPVL, CPZ, CR1L, CR2, CRABP2, CRACD, CRACDL, CRACR2A, CRACR2B, CRADD, CRAMP1, CRAT,
CRB2, CRB3, CRBN, CRCP, CREB1, CREB3, CREB3L1, CREB3L2, CREB3L3, CREB3L4, CREB5, CREBBP, CREBL2, CREBRF, CREBZF, CREG1, CRELD1, CRELD2, CREM, CRHR1, CRIM1, CRIP1, CRIP2, CRIPAK, CRIPT,
CRISPLD1, CRISPLD2, CRK, CRKL, CRLF1, CRLF2, CRLF3, CRLS1, CRNKL1, CROCC, CROT, CRPPA, CRTAC1, CRTAM, CRTAP, CRTC1, CRTC2, CRTC3, CRX, CRY1, CRY2, CRYAB, CRYBA2, CRYBB1, CRYBG1,
CRYBG2, CRYBG3, CRYGN, CRYL1, CRYM, CRYZ, CRYZL1, CS, CSAD, CSDE1, CSE1L, CSF1, CSF1R, CSF2, CSF2RA, CSF2RB, CSF3, CSGALNACT1, CSGALNACT2, CSK, CSKMT, CSMD3, CSNK1A1, CSNK1D, CSNK1E,
CSNK1G1, CSNK1G2, CSNK1G3, CSNK2A1, CSNK2A2, CSNK2B, CSPG4, CSPP1, CSRNP1, CSRNP2, CSRP1, CSRP2, CST2, CST3, CST4, CST5, CST6, CSTA, CSTB, CSTF1, CSTF2, CSTF2T, CSTF3, CSTPP1, CT62,
CT83, CTBP1, CTBP2, CTBS, CTC1, CTCF, CTDNEP1, CTDP1, CTDSP1, CTDSP2, CTDSPL, CTDSPL2, CTF1, CTH, CTIF, CTNNA1, CTNNAL1, CTNNB1, CTNNBIP1, CTNNBL1, CTNND1, CTNS, CTPS1, CTPS2, CTR9,
CTSA, CTSB, CTSC, CTSD, CTSE, CTSF, CTSH, CTSL, CTSO, CTSV, CTSZ, CTTN, CTTNBP2, CTTNBP2NL, CTU1, CTU2, CTXN1, CTXND2, CUEDC1, CUEDC2, CUL1, CUL2, CUL3, CUL4A, CUL4B,
CUL5, CUL7, CUL9, CUTA, CUTC, CUX1, CWC15, CWC22, CWC25, CWC27, CWF19L1, CWF19L2, CX3CL1, CXADR, CXCL1, CXCL12, CXCL14, CXCL16, CXCL2, CXCL3, CXCL5, CXCL8, CXCR1, CXCR4, CXorf38,
CXorf58, CXXC1, CXXC4, CXXC5, CYB561, CYB561A3, CYB561D1, CYB561D2, CYB5A, CYB5B, CYB5D1, CYB5D2, CYB5R1, CYB5R2, CYB5R3, CYB5R4, CYB5R5, CYBA, CYBC1, CYBRD1, CYC1, CYCS, CYFIP1, CYFIP2, CYGB,
CYLD, CYP11A1, CYP1A1, CYP1B1, CYP20A1, CYP24A1, CYP26A1, CYP26B1, CYP27A1, CYP27B1, CYP2C18, CYP2D6, CYP2E1, CYP2J2, CYP2R1, CYP2S1, CYP2U1, CYP2W1, CYP39A1, CYP3A5, CYP46A1, CYP4B1, CYP4F11, CYP4F12, CYP4F3,
CYP4V2, CYP4X1, CYP51A1, CYREN, CYRIB, CYSRT1, CYSTM1, CYTH1, CYTH2, CYTH3, CZIB, D2HGDH, DAAM1, DAAM2, DAB1, DAB2, DAB2IP, DACH1, DACH2, DACT1, DACT3, DAD1, DAG1, DAGLA, DAGLB,
DALRD3, DAND5, DAO, DAP, DAP3, DAPK1, DAPK2, DAPK3, DAPP1, DARS1, DARS2, DAXX, DAZAP1, DAZAP2, DBF4, DBF4B, DBI, DBN1, DBNDD1, DBNDD2, DBNL, DBP, DBR1, DBT, DBX2,
DCAF1, DCAF11, DCAF13, DCAF15, DCAF16, DCAF17, DCAF4, DCAF5, DCAF6, DCAF7, DCAF8, DCAKD, DCBLD1, DCBLD2, DCHS2, DCK, DCLK1, DCLK2, DCLRE1A, DCLRE1B, DCLRE1C, DCP1A, DCP1B, DCP2, DCPH1,
DCPS, DCTD, DCTN1, DCTN2, DCTN3, DCTN4, DCTN5, DCTN6, DCTPP1, DCUN1D2, DCUN1D3, DCUN1D4, DCUN1D5, DCXR, DDA1, DDAH1, DDAH2, DDB1, DDB2, DDC, DDHD2, DDI2, DDIAS, DDIT3, DDIT4,
DDN, DDOST, DDR1, DDR2, DDRGK1, DDX1, DDX10, DDX11, DDX17, DDX18, DDX19A, DDX19B, DDX20, DDX21, DDX23, DDX24, DDX27, DDX28, DDX31, DDX39A, DDX39B, DDX3X, DDX3Y, DDX41, DDX42,
DDX43, DDX46, DDX47, DDX49, DDX5, DDX50, DDX51, DDX52, DDX54, DDX55, DDX56, DDX59, DDX6, DDX60L, DEAF1, DECR1, DECR2, DEDD, DEDD2, DEF6, DEF8, DEGS1, DEGS2, DEK, DELE1,
DELEC1, DEMA1, DENND10, DENND1A, DENND1B, DENND1C, DENND2B, DENND2C, DENND2D, DENND3, DENND4A, DENND4B, DENND4C, DENND5A, DENND5B, DENND6A, DENND6B, DENR, DEPDC1, DEPDC1B, DEPDC4, DEPDC5, DEPDC7, DEPP1, DEPTOR,
DERA, DERL1, DERL2, DERL3, DERPC, DESI1, DESI2, DET1, DEXI, DFFA, DFFB, DGAT1, DGAT2, DGCR2, DGCR6L, DGCR8, DGKA, DGKD, DGKE, DGKH, DGKQ, DGKZ, DGLUCY, DGUOK, DHCR24,
DHCR7, DHDDS, DHDH, DHFR, DHFR2, DHODH, DHPS, DHRS1, DHRS11, DHRS12, DHRS13, DHRS3, DHRS4, DHRS4L2, DHRS7, DHTKD1, DHX15, DHX16, DHX29, DHX30, DHX32, DHX33, DHX34, DHX35, DHX36,
DHX37, DHX38, DHX40, DHX57, DHX58, DHX8, DHX9, DIABLO, DIAPH1, DIAPH2, DIAPH3, DICER1, DIDO1, DIMT1, DIO1, DIO2, DIP2A, DIP2B, DIP2C, DIPK1A, DIPK1B, DIPK2A, DIRAS2, DIS3, DIS3L,
DIS3L2, DISC1, DISP2, DISP3, DIXDC1, DKC1, DKK1, DKK3, DKKL1, DLAT, DLC1, DLD, DLEC1, DLEU1, DLG1, DLG2, DLG3, DLG4, DLG5, DLGAP1, DLGAP4, DLGAP5, DLK2, DLL1, DLL3,
DLL4, DLST, DLX1, DLX2, DLX3, DLX4, DLX5, DLX6, DMAC2, DMAC2L, DMAP1, DMC1, DMGDH, DMKN, DMPK, DMRT2, DMTF1, DMTN, DMWD, DMXL1, DMXL2, DNA2, DNAAF1, DNAAF10, DNAAF11,
DNAAF19, DNAAF2, DNAAF3, DNAAF4, DNAAF5, DNAAF6, DNAAF8, DNAAF9, DNAH1, DNAH10, DNAH11, DNAH14, DNAH2, DNAH3, DNAH7, DNAI1, DNAI3, DNAI4, DNAI7, DNAJA1, DNAJA2, DNAJA3, DNAJA4, DNAJB1, DNAJB11,
DNAJB12, DNAJB13, DNAJB14, DNAJB2, DNAJB4, DNAJB5, DNAJB6, DNAJB9, DNAJC1, DNAJC10, DNAJC11, DNAJC13, DNAJC14, DNAJC16, DNAJC17, DNAJC18, DNAJC19, DNAJC2, DNAJC21, DNAJC22, DNAJC24, DNAJC25, DNAJC25-GNG10, DNAJC27, DNAJC28,
DNAJC3, DNAJC30, DNAJC4, DNAJC5, DNAJC5B, DNAJC6, DNAJC7, DNAJC8, DNAJC9, DNAL1, DNAL4, DNALI1, DNASE1, DNASE1L1, DNASE1L2, DNASE1L3, DNASE2, DNER, DNLZ, DNM1, DNM1L, DNM2, DNMBP, DNMT1, DNMT3A,
DNMT3B, DNMT3L, DNPEP, DNPH1, DNTTIP1, DNTTIP2, DOC2A, DOCK1, DOCK11, DOCK3, DOCK4, DOCK5, DOCK6, DOCK7, DOCK8, DOCK9, DOHH, DOK1, DOK4, DOK7, DOLK, DOLPP1, DONSON, DOP1A, DOP1B,
DORIP1, DOT1L, DPAGT1, DPCD, DPEP1, DPEP2, DPEP2NB, DPF1, DPF2, DPF3, DPH1, DPH2, DPH3, DPH5, DPH6, DPH7, DPM1, DPM2, DPM3, DPP3, DPP7, DPP8, DPP9, DPPA2, DPY19L1,
DPY19L2, DPY19L3, DPY19L4, DPY30, DPYD, DPYSL2, DPYSL3, DPYSL5, DQX1, DR1, DRAM1, DRAM2, DRAP1, DRAXIN, DRC1, DRC10, DRC12, DRC2, DRC3, DRC4, DRC8, DRC9, DRD4, DRG1, DRG2,
DROSHA, DSC2, DSC3, DSCAML1, DSCC1, DSE, DSG2, DSG3, DSN1, DSP, DST, DSTN, DSTYK, DTD1, DTD2, DTL, DTNA, DTNB, DTNBP1, DTWD1, DTWD2, DTX1, DTX3L, DTX4, DTYMK,
DUOXA1, DUS1L, DUS2, DUS3L, DUS4L, DUSP1, DUSP10, DUSP11, DUSP12, DUSP13B, DUSP14, DUSP15, DUSP16, DUSP18, DUSP2, DUSP22, DUSP23, DUSP28, DUSP3, DUSP4, DUSP5, DUSP6, DUSP7, DUSP8, DUSP9,
DUT, DVL1, DVL2, DVL3, DXO, DYM, DYNC1H1, DYNC1I1, DYNC1I2, DYNC1LI1, DYNC1LI2, DYNC2H1, DYNC2I1, DYNC2I2, DYNC2LI1, DYNLL1, DYNLL2, DYNLRB1, DYNLRB2, DYNLT1, DYNLT2, DYNLT2B, DYNLT3, DYNLT4, DYRK1A,
DYRK1B, DYRK2, DYRK3, DYRK4, DYSF, DZANK1, DZIP1, DZIP1L, DZIP3, E2F1, E2F2, E2F3, E2F4, E2F5, E2F6, E2F7, E2F8, E4F1, EAF1, EAF2, EAPP, EARS2, EBAG9, EBF1, EBF3,
EBF4, EBI3, EBNA1BP2, EBP, EBPL, ECD, ECE1, ECE2, ECH1, ECHDC1, ECHDC2, ECHDC3, ECHS1, ECI1, ECI2, ECM1, ECPAS, ECSIT, ECT2, ECT2L, EDA, EDAR, EDARADD, EDC3, EDC4,
EDDM13, EDEM1, EDEM2, EDEM3, EDF1, EDIL3, EDN1, EDN2, EDN3, EDNRA, EDNRB, EDRF1, EEA1, EED, EEF1A1, EEF1A2, EEF1AKMT1, EEF1AKMT2, EEF1AKMT3, EEF1AKMT4, EEF1AKMT4-ECE2, EEF1B2, EEF1D, EEF1E1, EEF1E1-BLOC1S5
